# FURIN

Organism: Homo sapiens
Source: Harmonizome dataset Pathway Commons Protein-Protein Interactions
Set type: interacting protein
Association: protein-protein associations from low-throughput or high-throughput protein-protein interaction data
Measurement: association by data aggregation

furin (paired basic amino acid cleaving enzyme). This gene encodes a member of the subtilisin-like proprotein convertase family, which includes proteases that process protein and peptide precursors trafficking through regulated or constitutive branches of the secretory pathway. It encodes a type 1 membrane bound protease that is expressed in many tissues, including neuroendocrine, liver, gut, and brain. The encoded protein undergoes an initial autocatalytic processing event in the ER and then sorts to the trans-Golgi network through endosomes where a second autocatalytic event takes place and the catalytic activity is acquired. The product of this gene is one of the seven basic amino acid-specific members which cleave their substrates at single or paired basic residues. Some of its substrates include proparathyroid hormone, transforming growth factor beta 1 precursor, proalbumin, pro-beta-secretase, membrane type-1 matrix metalloproteinase, beta subunit of pro-nerve growth factor and von Willebrand factor. It is also thought to be one of the proteases responsible for the activation of HIV envelope glycoproteins gp160 and gp140 and may play a role in tumor progression. This gene is located in close proximity to family member proprotein convertase subtilisin/kexin type 6 and upstream of the FES oncogene. Alternative splicing results in multiple transcript variants. [provided by RefSeq, Jan 2014] (NCBI Entrez Gene Database, 5045)

Genes (67):
ABCC6, ADAM19, ADAMTS1, ADAMTS4, ANTXR1, ANTXR2, AP2M1, BACE1, CNMD, COL23A1, COL25A1, CSNK2A1, DDX56, DSG3, EDA, EDN1, EDN2, ELAVL1, F10, F2, F7, F9, FBN1, FBN2, FBN3,
FLNA, FLNC, GAS6, GORASP2, GPC3, HNF4A, ITM2C, LRP1, MMP11, MMP14, MMP15, MMP16, MMP17, MMP24, MMP25, MST1R, MSTN, NAGPA, NGF, NODAL, NOTCH1, NOTCH2, NOTCH3, NOTCH4, PACS1,
PDGFA, PDGFB, PMCH, PRB4, PROC, PROS1, PROZ, SERPINB8, SORCS1, SORL1, TGFB1, TGOLN2, TNFSF13, UBC, VWF, ZP3, ZP4

Link: http://www.ncbi.nlm.nih.gov/gene/5045
